Organism: Xenopus laevis
Source: Alliance of Genome Resources disease annotations
Evidence codes: IEA electronic annotation

Associated genes (1):
- efemp2.L (EGF containing fibulin extracellular matrix protein 2 L homeolog): implicated via orthology, IEA based on EFEMP2 (Hsa)

Disease: autosomal recessive cutis laxa type IB
An autosomal recessive cutis laxa type I characterized by disturbed elastic fiber formation resulting in severe systemic connective tissue abnormalities that has material basis in homozygous or compound heterozygous mutation in the EFEMP2 gene on chromosome 11q13.
Identifier: DOID:0070133
Synonyms: ARCL1B; autosomal recessive cutis laxa type 1B
Parent terms: is a autosomal recessive cutis laxa type I
